Organism: Homo sapiens
Source: Enrichr library Rummagene signatures
Set type: gene sets mined from supplementary tables of open-access papers
Resource: https://rummagene.com/

Labelled down (18):
ADCY1 ADCYAP1R1 CACNA1D CAMK2A CAMK2B GRIA1 GRIA2 GRIA3 GRIA4 GRIN1 GRIN2A GRIN2B GUCY1A1 KCNJ3 KCNJ6 PLCB1 PLCB4 PRKCB

Set: PMC7772531-mmc1.xlsx-DOWN ACBRI371 CPT-Circadian Entrainment
Study: PMC7772531
